Fallopian Tube Neoplasms
Homo sapiens, Rat Genome Database disease ontology annotations

Benign or malignant neoplasms of the FALLOPIAN TUBES. They are uncommon. If they develop, they may be located in the wall or within the lumen as a growth attached to the wall by a stalk.

Identifier: DOID:9000189
Synonyms: Fallopian Tube Neoplasm; neoplasm of fallopian tube; tumor of the fallopian tube
Parent terms: is a fallopian tube disease; is a Female Genital Neoplasms
Child terms with annotated genes: fallopian tube cancer (3)
Evidence codes: IEP expression pattern

Genes annotated directly (1):
- CDKN1B (cyclin dependent kinase inhibitor 1B): IEP PMID:17927588

Further genes annotated to more specific terms (3):
MRE11, MSH6, RAD51C
